# Clearance of seratonin

Organism: Rattus norvegicus
Source: Reactome, Enrichment Map gene sets
Note: members projected from human orthologs

Genes (3):
Aldh2, Maoa, Slc6a4

Identifier: R-RNO-380615.1
